# epithelial structure maintenance

Organism: Homo sapiens
Source: miEAA, miRPathDB GO Biological process mature

microRNAs (1):
hsa-miR-138-5p
